C2orf66 (Homo sapiens): relations recorded in MSigDB transcription factor motif sets

C2orf66 has its expression controlled by FOXC1; FOXO4; PDX1; RFX1; SMAD3.